Organism: Mus musculus
Source: miEAA, miRWalk GO mature

microRNAs (10):
- mmu-miR-124-3p
- mmu-let-7b-5p
- mmu-miR-181a-5p
- mmu-miR-15a-5p
- mmu-miR-758-3p
- mmu-miR-9-5p
- mmu-miR-136-5p
- mmu-miR-297a-5p
- mmu-miR-149-5p
- mmu-miR-17-5p

microRNA set: GO0051693 actin filament capping
